GO term: positive regulation of potassium ion transmembrane transport
Species: Homo sapiens
Database: Gene Ontology annotations
Description: Any process that activates or increases the frequency, rate or extent of potassium ion transmembrane transport.
Identifier: GO:1901381
Synonyms: positive regulation of potassium ion membrane transport; up regulation of potassium ion transmembrane transport; up-regulation of potassium ion transmembrane transport; upregulation of potassium ion transmembrane transport
Parent terms: is a positive regulation of potassium ion transport; is a regulation of potassium ion transmembrane transport; is a positive regulation of cation transmembrane transport
Regulates: positively regulates potassium ion transmembrane transport
Child terms with annotated genes: positive regulation of potassium ion import across plasma membrane (5); positive regulation of potassium ion export across plasma membrane (4)
Aspect: biological process
Evidence codes: IDA direct assay; IEA electronic annotation; ISS sequence or structural similarity; TAS traceable author statement

Genes annotated directly (11):
- AKAP6 (A-kinase anchoring protein 6): involved in, IDA PMID:11299204
- AKAP7 (A-kinase anchoring protein 7): involved in, IDA PMID:11299204
- AMIGO1 (adhesion molecule with Ig like domain 1): involved in, ISS; IEA
- FHL1 (four and a half LIM domains 1): involved in, IDA (part of regulation of atrial cardiac muscle cell membrane depolarization) PMID:18281375
- FLNA (filamin A): involved in, IDA PMID:24951510
- KCNE1 (potassium voltage-gated channel subfamily E regulatory subunit 1): involved in, IDA PMID:8900283
- KCNE5 (potassium voltage-gated channel subfamily E regulatory subunit 5): involved in, IDA PMID:12324418
- KCNH2 (potassium voltage-gated channel subfamily H member 2): involved in, IDA PMID:7736582
- KCNN4 (potassium calcium-activated channel subfamily N member 4): involved in, TAS
- KCNQ1 (potassium voltage-gated channel subfamily Q member 1): involved in, IDA PMID:8900283
- NOS1AP (nitric oxide synthase 1 adaptor protein): acts upstream of, ISS (occurs in regular ventricular cardiac myocyte) PMID:18337493

Genes annotated directly: involved in, IEA (4):
- OPRK1 (opioid receptor kappa 1)
- KCNC1 (potassium voltage-gated channel subfamily C member 1)
- KCNC2 (potassium voltage-gated channel subfamily C member 2)
- KCNJ2 (potassium inwardly rectifying channel subfamily J member 2)

Further genes annotated to more specific terms (9):
STK39, NPPA, ANO6, ATP1B2, KCNIP2, MIR21, ANK2, ATP1B1, ATP1B3
